PRDM12 (PR/SET domain 12)
Homo sapiens, ChEA3 tissue library, fibroblast

Content: genes co-expressed with the factor in samples of this tissue

Co-expressed genes (300):
OR2T2, REXO1L11P, CICP9, SSTR4, FAM197Y4, ERVW-2, KRTAP12-3, TMEM235, CAPZA3, PPP1R1AP2, VN1R4, RP11-26H16.4, OR9Q2, TSPY2, CICP1, MTCYBP24, AC090283.3, TMEM248P1, DUX4L45, OR13C1P, F9, RP11-62G11.1, OR2B11, RP11-285M22.2, RP11-403B2.3,
OR4F16, OR4F29, H2BC2P, OR2Q1P, AQP7P2, ADGRF5P2, CUBNP1, KY, AC135999.2, CPA1, AZU1, ZAR1L, OR51E2, RP11-301G19.2, SPATA32, CTD-2335L22.6, LCE6A, AC009947.5, FYTTD1P1, ARGFXP1, H4C1, RP11-814M22.2, MARK2P12, IGLVI-56, AC023274.4,
RP11-5P18.11, OR5AK1P, RP11-388E23.4, MARCKSL1P2, DUXAP2, RP11-419N10.6, ZGLP1, CDY10P, CTD-2351A8.1, OR8B4, AC016696.1, TRAV2, OR5AH1P, RP3-437C15.2, KIR2DL5B, FAM27E2, MTATP6P23, KIR2DL2, MTCYBP1, RP11-349A22.3, ACTR3BP1, RP11-492C2.1, RP11-267C16.2, GRAMD4P5, AC011515.2,
ZNF781, IGKV1D-37, RP3-347M6.3, OR2E1P, OR52W1, KRTAP13-3, OR5D3, AC098592.7, SHF, AC073135.4, VENTX, RP11-795A2.3, ODAD1, OR5D2P, AC002314.4, CD6, OR4N5, ZNF90P3, ARGFX, ACTRT2, H2BC3, OR6C68, OR4A1P, OR1D3P, DRD5P1,
RP11-1081L13.5, RP11-483E23.2, RP11-146P2.1, NCKAP1L, OR2V1, ACSF2, LGR6, AC062022.1, RP11-1137G4.5, GM2AP2, TOR3A, ATP5PD, NEK4, GTF3C5, RP11-313H3.1, GPR137C, KLHL2, RP11-554D14.5, U91328.2, TMEM120B, RP11-67H24.1, SGSM2, CDY3P, AC104389.31, TUBD1,
H2AC12, TTI2, ATG16L2, AC098614.2, DAGLB, GTF2IRD2, OR4M1, PTCH2, NPHP1, ANKRD30B, ISCA1, RP11-164A6.1, H3P4, H4C9, OR4D10, OR2M3, MAP3K11, KRT71, OR51K1P, GPR4, ST8SIA1, CCND2P1, ZFR2, PPP1R10P1, IL22,
OR51F2, ELOA3BP, RABEPKP1, RP11-113D19.9, CLUHP5, PHKBP1, UGT2A3P7, SLAMF6P1, OSBPL10, DPP9, OR4C45, RP13-644M16.4, VN1R104P, OR5BN1P, EFCAB12, RP11-496I2.4, GSG1L2, RIMBP3, H2AC7, PLCD4, ZNRF4, H3C13, DDX25, H4C13, SALL4P1,
E2F3P2, PRMT7, D2HGDH, NOX5, POMZP3, OR4Q2, RP11-107C16.2, AC006499.2, GRAP2, KIAA0586, H4C11, MTATP6P13, H4C2, TSPAN10, CTD-2369P2.10, DHX34, OR10J1, DACT3, OR10H2, H4C16, DDX19A, S1PR3, BAGE2, KRTAP10-2, C20orf144,
RP11-424E7.3, RTCA, RP11-691F15.1, OR2B7P, PCDHGB8P, RP11-97F8.1, RNF6P1, WDR31, NGRN, PYCR2, RP11-321E2.9, RP11-434D2.11, SDR42E2, IFNA11P, H2BC19P, H4C8, OR10J8P, PLA2G4D, H2AC4, AMT, OR11N1P, AC072061.2, YEATS2, GPR31, RAB37,
CHAF1B, MAPK12, ZNF623, SCAMP4, TAS2R16, XYLT2, SIAE, H2BC11, OR4A6P, GPX5, BRF1, GPR119, RP11-231P20.6, SIGLEC27P, AL050303.11, OR10G8, EHMT1, OR13D2P, ENO1P2, H4C5, S100A12, RP11-756D7.1, AC171558.2, ASCL4, TMEM130,
IFNA10, BRAT1, ADGRD2, SERPINA13P, SLC1A6, NUTM2HP, SYT13, H4C15, GNPTAB, HS3ST2, ZNF500, LNX2, RP11-47A17.2, H2AC21, CCDC24, H2BC20P, OR9R1P, RP4-738P15.4, CCL16, SEC22A, FKRP, VN1R3, MTCYBP11, C20orf204, CTD-3020H12.3,
SPACA1, SLC24A4, NDRG3, SLC28A2, PSMA8, UAP1L1, CABYRP1, LALBA, PRR20A, PRR20B, PRR20D, PRR20E, CLECL1, PGPEP1, INTS10, DDX43P2, BRIX1, SCARB1, GREB1, ZNF638, DEFB105A, TCF7L1, AC093698.4, KCNMB4, KIR2DP1
